microRNA set: KLF11
Species: Gallus gallus
Database: miEAA, miRTarBase mature

microRNAs (1):
gga-miR-10a-5p
